Regulon: ERF11 binding targets
Species: Arabidopsis thaliana
Database: Plant Cistrome DAP-seq (O'Malley et al. 2016)
Family: AP2EREBP
Product: ERF domain protein 11
GEO sample: GSM1925090
Assay: DAP-seq on native, methylated leaf genomic DNA
Peaks: 7672
Target rule: peak summit from 1,000 bp upstream to 200 bp downstream of the gene start

Genes with a peak near their start (2905):
2-Cys Prx B, AAE14, AAE5, AAP3, AAP8, AAT, ABAP1, ABCB12, ABCB2, ABCB20, ABCB21, ABCB28, ABCB29, ABCB3, ABCG12, ABCG19, ABCG25, ABCG31, ABCG32, ABCG4, ABCG8, ABCI11, ABCI17, ABCI21, ABCI7,
ABF3, ABI5, ABO5, ABR1, ACA11, ACBP3, ACD11, ACD2, ACDO1, ACI1, ACLA-3, ACR11, ACX2, ADK, ADK1, ADNT1, ADR1-L2, ADS2, ADSS, ADT2, AE7, AFH14, AGC1.7, AGD6, AGL23,
AGL62, AGL93, AGL96, AGO1, AGO2, AGO3, AGP1, AGP15, AGP16, AGP20, AGP23, AGP6, AGT2, AGY1, AHG2, AK-HSDH II, AK-LYS1, AKINBETA1, AKN2, AKR2, AKR4C11, AlaAT1, ALDH10A9, ALG3, ALKBH2,
ALN, ALPHA-VPE, ALS3, AMP1, AMT1;1, AMT1;3, AMT1;4, ANT1, AOX1A, AP1, APC8, APE1, APG10, APK2A, APPR6, APS3, AR401, ARAD1, ARF6, ARFD1A, ARI8, ARIA, ARL1, ARP5, ARP6,
ARPC3, ARR6, ASA1, ASA2, ASG3, ASHR2, ASP1, AT-HF, AT-HSFA5, AT-IE, At17.1, AT1G01250, AT1G01440, AT1G01448, AT1G01453, AT1G01570, AT1G01725, AT1G01760, AT1G01810, AT1G01870, AT1G01910, AT1G01920, AT1G01930, AT1G01940, AT1G02060,
AT1G02110, AT1G02160, AT1G02330, AT1G02350, AT1G02370, AT1G02405, AT1G02410, AT1G02540, AT1G02550, AT1G02620, AT1G02710, AT1G02890, AT1G02960, AT1G02965, AT1G03150, AT1G03280, AT1G03540, AT1G03560, AT1G03687, AT1G03810, AT1G03940, AT1G04420, AT1G04425, AT1G04445, AT1G04590,
AT1G04770, AT1G04778, AT1G04810, AT1G04930, AT1G04945, AT1G05080, AT1G05136, AT1G05380, AT1G05780, AT1G05805, AT1G06002, AT1G06030, AT1G06340, AT1G06380, AT1G06840, AT1G06880, AT1G06960, AT1G07070, AT1G07119, AT1G07128, AT1G07310, AT1G07476, AT1G07500, AT1G07820, AT1G07901,
AT1G08210, AT1G08270, AT1G08280, AT1G08390, AT1G08710, AT1G08800, AT1G09010, AT1G09580, AT1G10310, AT1G10320, AT1G10330, AT1G10390, AT1G10770, AT1G10980, AT1G11220, AT1G11380, AT1G11540, AT1G11630, AT1G11640, AT1G11660, AT1G11710, AT1G11740, AT1G11930, AT1G11940, AT1G12000,
AT1G12020, AT1G12030, AT1G12170, AT1G12180, AT1G12500, AT1G12630, AT1G12800, AT1G13350, AT1G13380, AT1G13390, AT1G13610, AT1G13820, AT1G13910, AT1G14060, AT1G14070, AT1G14205, AT1G14225, AT1G14345, AT1G14450, AT1G14470, AT1G14686, AT1G14780, AT1G14810, AT1G15130, AT1G15140,
AT1G15150, AT1G15165, AT1G15170, AT1G15230, AT1G15240, AT1G15530, AT1G15540, AT1G15810, AT1G15825, AT1G15830, AT1G15900, AT1G15930, AT1G15970, AT1G16260, AT1G16270, AT1G16290, AT1G16310, AT1G16445, AT1G16650, AT1G16740, AT1G17350, AT1G17520, AT1G17640, AT1G18270, AT1G18280,
AT1G18540, AT1G18680, AT1G18830, AT1G18940, AT1G19020, AT1G19025, AT1G19190, AT1G19210, AT1G19230, AT1G19240, AT1G19370, AT1G19460, AT1G19470, AT1G19490, AT1G19650, AT1G19680, AT1G19960, AT1G19970, AT1G19980, AT1G20100, AT1G20290, AT1G20310, AT1G20480, AT1G20515, AT1G20910,
AT1G21070, AT1G21326, AT1G21327, AT1G21350, AT1G21500, AT1G21520, AT1G21680, AT1G21770, AT1G22410, AT1G22890, AT1G23037, AT1G23300, AT1G23390, AT1G23590, AT1G23750, AT1G23950, AT1G24310, AT1G24350, AT1G25360, AT1G25530, AT1G26100, AT1G26660, AT1G27050, AT1G27060, AT1G27090,
AT1G27135, AT1G27150, AT1G27400, AT1G27530, AT1G27580, AT1G27590, AT1G27880, AT1G27990, AT1G28140, AT1G28540, AT1G29030, AT1G29250, AT1G29290, AT1G29760, AT1G29950, AT1G29951, AT1G29952, AT1G30130, AT1G30730, AT1G30800, AT1G30880, AT1G30890, AT1G31410, AT1G31835, AT1G31840,
AT1G31870, AT1G32172, AT1G32420, AT1G32530, AT1G32570, AT1G32690, AT1G32780, AT1G32920, AT1G33100, AT1G33110, AT1G33250, AT1G33290, AT1G33330, AT1G33350, AT1G33415, AT1G33840, AT1G34010, AT1G34020, AT1G34150, AT1G34315, AT1G34580, AT1G34630, AT1G35430, AT1G36060, AT1G36070,
AT1G36150, AT1G36980, AT1G42430, AT1G42480, AT1G43245, AT1G44085, AT1G44125, AT1G44224, AT1G44770, AT1G44780, AT1G44920, AT1G44960, AT1G45110, AT1G47271, AT1G47310, AT1G47380, AT1G47497, AT1G47900, AT1G48200, AT1G48210, AT1G48570, AT1G48750, AT1G48870, AT1G49170, AT1G49520,
AT1G49680, AT1G49870, AT1G49980, AT1G50510, AT1G50603, AT1G50910, AT1G50920, AT1G50980, AT1G51310, AT1G51370, AT1G51405, AT1G51430, AT1G51550, AT1G51570, AT1G51580, AT1G51650, AT1G51990, AT1G52220, AT1G52320, AT1G52325, AT1G52390, AT1G52510, AT1G52750, AT1G53080, AT1G53250,
AT1G53325, AT1G53330, AT1G53760, AT1G53780, AT1G53785, AT1G54120, AT1G54215, AT1G54670, AT1G54680, AT1G54930, AT1G55000, AT1G55030, AT1G55090, AT1G55205, AT1G55240, AT1G55880, AT1G55890, AT1G55930, AT1G55950, AT1G56060, AT1G56140, AT1G56180, AT1G56540, AT1G57770, AT1G57860,
AT1G58150, AT1G59710, AT1G59910, AT1G60230, AT1G60380, AT1G61770, AT1G62422, AT1G62490, AT1G62730, AT1G62790, AT1G62970, AT1G63240, AT1G63420, AT1G63810, AT1G63850, AT1G63980, AT1G64065, AT1G64107, AT1G64120, AT1G64130, AT1G64140, AT1G64142, AT1G64450, AT1G64500, AT1G64618,
AT1G64620, AT1G65020, AT1G65030, AT1G65070, AT1G65080, AT1G65230, AT1G65240, AT1G65950, AT1G66510, AT1G66820, AT1G66890, AT1G66900, AT1G67470, AT1G67785, AT1G67792, AT1G68200, AT1G68238, AT1G68300, AT1G68500, AT1G68580, AT1G68710, AT1G69000, AT1G69460, AT1G69470, AT1G69485,
AT1G69587, AT1G69900, AT1G70150, AT1G70220, AT1G70420, AT1G70581, AT1G70620, AT1G70650, AT1G71140, AT1G71180, AT1G71280, AT1G71290, AT1G71370, AT1G71730, AT1G71740, AT1G71760, AT1G71850, AT1G71865, AT1G72020, AT1G72030, AT1G72160, AT1G72170, AT1G72270, AT1G72340, AT1G72500,
AT1G72530, AT1G72740, AT1G72790, AT1G72855, AT1G72900, AT1G73050, AT1G73110, AT1G73320, AT1G73550, AT1G73560, AT1G73570, AT1G73750, AT1G73875, AT1G73885, AT1G73940, AT1G74060, AT1G74240, AT1G74330, AT1G74370, AT1G74730, AT1G74780, AT1G74929, AT1G75000, AT1G75200, AT1G75210,
AT1G75335, AT1G75360, AT1G75890, AT1G76200, AT1G76250, AT1G76510, AT1G76720, AT1G76740, AT1G76840, AT1G76878, AT1G76880, AT1G76920, AT1G77122, AT1G77280, AT1G77370, AT1G77420, AT1G77480, AT1G77550, AT1G77570, AT1G78265, AT1G78400, AT1G78760, AT1G78910, AT1G78990, AT1G78995,
AT1G79020, AT1G79070, AT1G79075, AT1G79210, AT1G79220, AT1G79260, AT1G79420, AT1G79660, AT1G79870, AT1G79915, AT1G80060, AT1G80140, AT1G80325, AT1G80470, AT1G80540, AT1G80720, AT1G80831, AT1G80960, AT2G01023, AT2G01220, AT2G01410, AT2G01480, AT2G01920, AT2G02061, AT2G02370,
AT2G02400, AT2G02410, AT2G02570, AT2G02970, AT2G03250, AT2G03850, AT2G04090, AT2G04100, AT2G04230, AT2G04235, AT2G04390, AT2G04790, AT2G05632, AT2G05812, AT2G06000, AT2G10340, AT2G13422, AT2G13430, AT2G13440, AT2G13960, AT2G14710, AT2G14860, AT2G14878, AT2G15440, AT2G15610,
AT2G15630, AT2G15695, AT2G15980, AT2G16190, AT2G16200, AT2G16510, AT2G16710, AT2G17020, AT2G17030, AT2G17033, AT2G17350, AT2G17360, AT2G17630, AT2G17670, AT2G17705, AT2G17710, AT2G17850, AT2G18200, AT2G18400, AT2G18410, AT2G18900, AT2G18980, AT2G19180, AT2G19630, AT2G20060,
AT2G20210, AT2G20250, AT2G20330, AT2G20360, AT2G20590, AT2G20784, AT2G20920, AT2G21130, AT2G21237, AT2G21290, AT2G21385, AT2G21690, AT2G21700, AT2G21780, AT2G21960, AT2G22270, AT2G22400, AT2G22530, AT2G23060, AT2G23070, AT2G23100, AT2G23110, AT2G23118, AT2G23348, AT2G23390,
AT2G23540, AT2G23820, AT2G24060, AT2G24395, AT2G24410, AT2G25130, AT2G25560, AT2G25570, AT2G25760, AT2G25800, AT2G26840, AT2G27290, AT2G27480, AT2G28460, AT2G28600, AT2G28790, AT2G28920, AT2G29590, AT2G29770, AT2G29810, AT2G30000, AT2G30220, AT2G30300, AT2G30320, AT2G30550,
AT2G30560, AT2G30985, AT2G31018, AT2G31410, AT2G31920, AT2G32170, AT2G32415, AT2G32600, AT2G32630, AT2G33006, AT2G33010, AT2G33180, AT2G33550, AT2G33793, AT2G33845, AT2G33847, AT2G34100, AT2G34360, AT2G34530, AT2G34580, AT2G34585, AT2G34590, AT2G34740, AT2G34970, AT2G35040,
AT2G35050, AT2G35075, AT2G35410, AT2G35450, AT2G35460, AT2G35540, AT2G35580, AT2G35920, AT2G36026, AT2G36130, AT2G36200, AT2G36480, AT2G36670, AT2G37020, AT2G37240, AT2G37310, AT2G37320, AT2G37362, AT2G37585, AT2G37730, AT2G37980, AT2G38100, AT2G38240, AT2G38330, AT2G38480,
AT2G38710, AT2G39020, AT2G39280, AT2G39300, AT2G39520, AT2G39630, AT2G39640, AT2G39670, AT2G40010, AT2G40020, AT2G40050, AT2G40450, AT2G40760, AT2G40765, AT2G40820, AT2G41040, AT2G41120, AT2G41130, AT2G41178, AT2G41225, AT2G41231, AT2G41400, AT2G41640, AT2G41760, AT2G41905,
AT2G42020, AT2G42080, AT2G42230, AT2G42240, AT2G42450, AT2G42650, AT2G42670, AT2G42720, AT2G42770, AT2G42780, AT2G43110, AT2G43137, AT2G43140, AT2G43235, AT2G43370, AT2G43460, AT2G43540, AT2G43550, AT2G43760, AT2G43770, AT2G43780, AT2G44040, AT2G44060, AT2G44130, AT2G44195,
AT2G44255, AT2G44370, AT2G44578, AT2G44630, AT2G44640, AT2G44660, AT2G44730, AT2G44735, AT2G44860, AT2G45060, AT2G45161, AT2G45315, AT2G45460, AT2G45520, AT2G45530, AT2G45620, AT2G45685, AT2G45920, AT2G46290, AT2G46300, AT2G46308, AT2G46490, AT2G46900, AT2G46915, AT2G46930,
AT2G47020, AT2G47250, AT2G47360, AT2G47370, AT2G47380, AT2G47530, AT2G47720, AT2G47830, AT2G47844, AT2G47850, AT2G47870, AT2G47960, AT2G48030, AT2G48075, AT2G48080, AT2G48090, AT2G48100, AT3G01060, AT3G01085, AT3G01210, AT3G01360, AT3G01430, AT3G01472, AT3G01520, AT3G01620,
AT3G01630, AT3G01705, AT3G01720, AT3G01820, AT3G01830, AT3G01850, AT3G01860, AT3G01920, AT3G01960, AT3G02030, AT3G02080, AT3G02420, AT3G02430, AT3G02645, AT3G02650, AT3G02740, AT3G02760, AT3G02790, AT3G02930, AT3G03130, AT3G03150, AT3G03160, AT3G03180, AT3G03270, AT3G03290,
AT3G03370, AT3G03456, AT3G03610, AT3G03890, AT3G03920, AT3G04490, AT3G04500, AT3G04525, AT3G04600, AT3G04650, AT3G04890, AT3G05250, AT3G05390, AT3G05400, AT3G05540, AT3G05545, AT3G05570, AT3G05620, AT3G05937, AT3G05990, AT3G06142, AT3G06150, AT3G06160, AT3G06210, AT3G06320,
AT3G06390, AT3G06470, AT3G06545, AT3G06570, AT3G06665, AT3G06962, AT3G07215, AT3G07250, AT3G07340, AT3G07440, AT3G07460, AT3G07620, AT3G07910, AT3G08530, AT3G08630, AT3G08640, AT3G08740, AT3G08880, AT3G09060, AT3G09410, AT3G09430, AT3G09550, AT3G09570, AT3G09585, AT3G09630,
AT3G09670, AT3G09735, AT3G09980, AT3G10030, AT3G10060, AT3G10130, AT3G10526, AT3G10530, AT3G10680, AT3G10986, AT3G11450, AT3G11460, AT3G11470, AT3G11591, AT3G11640, AT3G11950, AT3G11960, AT3G12260, AT3G12290, AT3G12345, AT3G12390, AT3G12502, AT3G12870, AT3G12880, AT3G13030,
AT3G13070, AT3G13140, AT3G13160, AT3G13175, AT3G13223, AT3G13224, AT3G13225, AT3G13226, AT3G13228, AT3G13280, AT3G13430, AT3G13500, AT3G13700, AT3G13740, AT3G13840, AT3G13882, AT3G14060, AT3G14075, AT3G14120, AT3G14390, AT3G14480, AT3G14670, AT3G14740, AT3G15010, AT3G15055,
AT3G15111, AT3G15180, AT3G15200, AT3G15250, AT3G15251, AT3G15260, AT3G15290, AT3G15780, AT3G15920, AT3G15930, AT3G16300, AT3G16710, AT3G16990, AT3G17152, AT3G17460, AT3G17720, AT3G17890, AT3G18190, AT3G18230, AT3G18310, AT3G18362, AT3G19360, AT3G19400, AT3G19440, AT3G19500,
AT3G19508, AT3G19520, AT3G19630, AT3G19690, AT3G19895, AT3G20390, AT3G20460, AT3G20820, AT3G21000, AT3G21140, AT3G21215, AT3G21290, AT3G21330, AT3G21660, AT3G21690, AT3G21755, AT3G21781, AT3G22070, AT3G22230, AT3G22410, AT3G22670, AT3G22980, AT3G23460, AT3G23600, AT3G23750,
AT3G23940, AT3G24040, AT3G24068, AT3G24330, AT3G24506, AT3G24508, AT3G24600, AT3G24860, AT3G25060, AT3G25210, AT3G25577, AT3G25580, AT3G25790, AT3G25805, AT3G25855, AT3G25880, AT3G26130, AT3G26147, AT3G26580, AT3G26610, AT3G26700, AT3G26720, AT3G26920, AT3G26990, AT3G27120,
AT3G27130, AT3G27180, AT3G27330, AT3G27340, AT3G27416, AT3G27420, AT3G27700, AT3G28200, AT3G28330, AT3G28950, AT3G29300, AT3G29305, AT3G29310, AT3G29330, AT3G29644, AT3G31068, AT3G32036, AT3G41761, AT3G41762, AT3G41768, AT3G41979, AT3G42660, AT3G44140, AT3G44240, AT3G44400,
AT3G44830, AT3G44950, AT3G45310, AT3G45740, AT3G45770, AT3G45880, AT3G46080, AT3G46570, AT3G47020, AT3G47030, AT3G47070, AT3G47380, AT3G47530, AT3G47540, AT3G47830, AT3G47890, AT3G48490, AT3G48600, AT3G48620, AT3G48800, AT3G48810, AT3G49080, AT3G49100, AT3G49200, AT3G49210,
AT3G49320, AT3G49330, AT3G49410, AT3G49490, AT3G49645, AT3G49820, AT3G50140, AT3G50250, AT3G50270, AT3G50370, AT3G50430, AT3G50790, AT3G50880, AT3G50895, AT3G50910, AT3G51010, AT3G51110, AT3G51190, AT3G51200, AT3G51210, AT3G51265, AT3G51270, AT3G51440, AT3G51450, AT3G51560,
AT3G51570, AT3G51870, AT3G51890, AT3G52105, AT3G52130, AT3G52260, AT3G52440, AT3G52470, AT3G52610, AT3G52710, AT3G52730, AT3G52765, AT3G52860, AT3G52960, AT3G53140, AT3G53430, AT3G53440, AT3G53600, AT3G54085, AT3G54100, AT3G54250, AT3G54360, AT3G54363, AT3G54366, AT3G54510,
AT3G54625, AT3G54630, AT3G54750, AT3G55390, AT3G55580, AT3G55600, AT3G55680, AT3G55690, AT3G55780, AT3G56020, AT3G56120, AT3G56200, AT3G56810, AT3G56830, AT3G56840, AT3G56870, AT3G56891, AT3G57210, AT3G57220, AT3G57570, AT3G57700, AT3G58020, AT3G58110, AT3G58140, AT3G58440,
AT3G58450, AT3G58470, AT3G58480, AT3G58600, AT3G58610, AT3G58660, AT3G58760, AT3G58795, AT3G58980, AT3G59068, AT3G59300, AT3G59470, AT3G59630, AT3G59640, AT3G59890, AT3G59980, AT3G60180, AT3G60200, AT3G60260, AT3G60270, AT3G60380, AT3G60410, AT3G60480, AT3G60730, AT3G60897,
AT3G60980, AT3G61010, AT3G61240, AT3G61260, AT3G61389, AT3G61390, AT3G61540, AT3G61560, AT3G61670, AT3G61680, AT3G61790, AT3G61800, AT3G61810, AT3G61825, AT3G61930, AT3G62000, AT3G62120, AT3G62200, AT3G62360, AT3G62370, AT3G62620, AT3G62710, AT3G62950, AT3G63020, AT3G63380,
AT3G63390, AT3G63400, AT3G63480, AT3G63540, AT4G00030, AT4G00040, AT4G00130, AT4G00342, AT4G00585, AT4G00590, AT4G00840, AT4G00893, AT4G00895, AT4G00905, AT4G01040, AT4G01328, AT4G01400, AT4G01410, AT4G01575, AT4G01593, AT4G01860, AT4G01865, AT4G01990, AT4G01995, AT4G02160,
AT4G02360, AT4G02370, AT4G02725, AT4G02760, AT4G02820, AT4G02940, AT4G03100, AT4G03150, AT4G03460, AT4G03610, AT4G04925, AT4G05090, AT4G06599, AT4G07950, AT4G08580, AT4G08867, AT4G08960, AT4G09160, AT4G09587, AT4G09630, AT4G09649, AT4G09810, AT4G10030, AT4G10730, AT4G10740,
AT4G10950, AT4G11270, AT4G11450, AT4G11655, AT4G11745, AT4G11790, AT4G11870, AT4G12060, AT4G13010, AT4G13130, AT4G13500, AT4G13550, AT4G13630, AT4G13710, AT4G13720, AT4G13820, AT4G14100, AT4G14190, AT4G14226, AT4G14230, AT4G14240, AT4G14260, AT4G14270, AT4G14310, AT4G14315,
AT4G14730, AT4G14820, AT4G14900, AT4G14920, AT4G15030, AT4G15730, AT4G15810, AT4G15820, AT4G15885, AT4G15890, AT4G16040, AT4G16240, AT4G16500, AT4G16630, AT4G16710, AT4G16748, AT4G17453, AT4G17540, AT4G17760, AT4G18460, AT4G18465, AT4G19010, AT4G19130, AT4G19140, AT4G19150,
AT4G19270, AT4G19400, AT4G19900, AT4G19940, AT4G19970, AT4G20030, AT4G20080, AT4G20290, AT4G20690, AT4G20760, AT4G21065, AT4G21140, AT4G21310, AT4G21580, AT4G21770, AT4G21780, AT4G21820, AT4G22240, AT4G22350, AT4G22400, AT4G22470, AT4G22592, AT4G22720, AT4G23103, AT4G23330,
AT4G23500, AT4G23540, AT4G23930, AT4G24070, AT4G24090, AT4G24100, AT4G24175, AT4G24231, AT4G24320, AT4G24840, AT4G24880, AT4G25030, AT4G25070, AT4G25386, AT4G25410, AT4G26310, AT4G26542, AT4G26860, AT4G26870, AT4G27350, AT4G27530, AT4G27870, AT4G27875, AT4G28020, AT4G28025,
AT4G28180, AT4G28200, AT4G28260, AT4G28430, AT4G28564, AT4G28990, AT4G29250, AT4G29310, AT4G29410, AT4G29415, AT4G29560, AT4G29700, AT4G30097, AT4G30100, AT4G30150, AT4G30250, AT4G30390, AT4G30680, AT4G30780, AT4G31010, AT4G31070, AT4G31420, AT4G31430, AT4G31830, AT4G31980,
AT4G32250, AT4G32510, AT4G32785, AT4G33060, AT4G33180, AT4G33355, AT4G33370, AT4G33467, AT4G33930, AT4G33940, AT4G34265, AT4G34290, AT4G34310, AT4G34320, AT4G34360, AT4G34690, AT4G34840, AT4G34910, AT4G35320, AT4G35335, AT4G35380, AT4G35655, AT4G35725, AT4G35730, AT4G35850,
AT4G35910, AT4G36520, AT4G36550, AT4G36560, AT4G36580, AT4G36750, AT4G36808, AT4G37110, AT4G37380, AT4G37660, AT4G38030, AT4G38040, AT4G38090, AT4G38092, AT4G38120, AT4G38140, AT4G38552, AT4G38560, AT4G38670, AT4G38825, AT4G38932, AT4G39050, AT4G39230, AT4G39235, AT4G39240,
AT4G39404, AT4G39570, AT4G39590, AT4G39672, AT4G39700, AT4G39720, AT4G39795, AT4G39930, AT4G39952, AT4G39986, AT4G40050, AT5G01170, AT5G01175, AT5G01320, AT5G01670, AT5G01710, AT5G01712, AT5G01780, AT5G01880, AT5G01881, AT5G01910, AT5G02060, AT5G02090, AT5G02220, AT5G02450,
AT5G02570, AT5G02615, AT5G02815, AT5G02870, AT5G02960, AT5G03030, AT5G03100, AT5G03345, AT5G03350, AT5G03380, AT5G03460, AT5G03560, AT5G03660, AT5G03930, AT5G04000, AT5G04047, AT5G04050, AT5G04160, AT5G04420, AT5G04440, AT5G04610, AT5G04710, AT5G04790, AT5G04800, AT5G04885,
AT5G04910, AT5G05190, AT5G05240, AT5G05330, AT5G05370, AT5G05480, AT5G05510, AT5G05520, AT5G05550, AT5G05710, AT5G05910, AT5G06110, AT5G06120, AT5G06180, AT5G06210, AT5G06220, AT5G06280, AT5G06360, AT5G07090, AT5G07135, AT5G07140, AT5G07225, AT5G07230, AT5G07650, AT5G07890,
AT5G07950, AT5G07960, AT5G08090, AT5G08200, AT5G08415, AT5G08420, AT5G08500, AT5G08540, AT5G08650, AT5G08660, AT5G08720, AT5G08770, AT5G08780, AT5G09240, AT5G09380, AT5G09390, AT5G09540, AT5G09560, AT5G09655, AT5G09890, AT5G10060, AT5G10130, AT5G10340, AT5G10410, AT5G10625,
AT5G10650, AT5G10700, AT5G10710, AT5G10920, AT5G11000, AT5G11230, AT5G11310, AT5G11620, AT5G11720, AT5G11770, AT5G11780, AT5G11840, AT5G11850, AT5G11980, AT5G12010, AT5G12910, AT5G13340, AT5G13350, AT5G13720, AT5G13760, AT5G13920, AT5G14011, AT5G14050, AT5G14230, AT5G14440,
AT5G14450, AT5G14720, AT5G14790, AT5G14850, AT5G14860, AT5G14970, AT5G15060, AT5G15070, AT5G15400, AT5G16090, AT5G16235, AT5G16285, AT5G16286, AT5G16340, AT5G16375, AT5G16410, AT5G16420, AT5G16460, AT5G16860, AT5G17070, AT5G17165, AT5G17262, AT5G17560, AT5G17630, AT5G17660,
AT5G17670, AT5G18180, AT5G18190, AT5G18200, AT5G18210, AT5G18340, AT5G18525, AT5G18540, AT5G18790, AT5G18800, AT5G19025, AT5G19030, AT5G19050, AT5G19110, AT5G19300, AT5G19350, AT5G19370, AT5G19570, AT5G19840, AT5G19900, AT5G19930, AT5G19940, AT5G19960, AT5G20060, AT5G20370,
AT5G20430, AT5G20580, AT5G20660, AT5G20740, AT5G20890, AT5G21020, AT5G21100, AT5G21105, AT5G21960, AT5G21970, AT5G22070, AT5G22140, AT5G22150, AT5G22190, AT5G22280, AT5G22340, AT5G22620, AT5G22870, AT5G23250, AT5G23610, AT5G24000, AT5G24460, AT5G24480, AT5G24490, AT5G24500,
AT5G24570, AT5G24690, AT5G25070, AT5G25080, AT5G25440, AT5G25450, AT5G25550, AT5G25800, AT5G26180, AT5G26330, AT5G26830, AT5G26840, AT5G27370, AT5G27390, AT5G27400, AT5G27410, AT5G27510, AT5G27650, AT5G27860, AT5G27970, AT5G27980, AT5G27990, AT5G28040, AT5G32470, AT5G34829,
AT5G35930, AT5G37050, AT5G37667, AT5G38197, AT5G38212, AT5G38220, AT5G38370, AT5G38520, AT5G38670, AT5G38680, AT5G38720, AT5G38730, AT5G38980, AT5G38990, AT5G39000, AT5G39020, AT5G39535, AT5G40490, AT5G40645, AT5G40660, AT5G40670, AT5G40720, AT5G40847, AT5G41750, AT5G41760,
AT5G41940, AT5G41980, AT5G42092, AT5G42120, AT5G42420, AT5G42500, AT5G42510, AT5G42560, AT5G42765, AT5G42770, AT5G43245, AT5G43420, AT5G43590, AT5G43960, AT5G44230, AT5G44330, AT5G44450, AT5G44520, AT5G44540, AT5G44760, AT5G44940, AT5G45200, AT5G45210, AT5G45700, AT5G45740,
AT5G45745, AT5G45910, AT5G46020, AT5G46380, AT5G46390, AT5G46430, AT5G46730, AT5G46940, AT5G47030, AT5G47090, AT5G47660, AT5G47690, AT5G47930, AT5G48530, AT5G48590, AT5G48710, AT5G48730, AT5G49138, AT5G49280, AT5G49370, AT5G49430, AT5G49435, AT5G49500, AT5G49555, AT5G49560,
AT5G49840, AT5G50780, AT5G50860, AT5G50890, AT5G51110, AT5G51380, AT5G51440, AT5G51560, AT5G51770, AT5G51900, AT5G51920, AT5G51980, AT5G52070, AT5G52380, AT5G52950, AT5G52960, AT5G53260, AT5G53440, AT5G53750, AT5G53800, AT5G53850, AT5G53895, AT5G54100, AT5G54300, AT5G54530,
AT5G54540, AT5G54870, AT5G55040, AT5G55060, AT5G55100, AT5G55131, AT5G55135, AT5G55210, AT5G55220, AT5G55505, AT5G55508, AT5G55570, AT5G55580, AT5G55600, AT5G55610, AT5G55670, AT5G55855, AT5G55893, AT5G56050, AT5G56140, AT5G56520, AT5G56670, AT5G57080, AT5G57410, AT5G57480,
AT5G57510, AT5G57535, AT5G57890, AT5G58030, AT5G58150, AT5G58160, AT5G58210, AT5G58480, AT5G58490, AT5G58610, AT5G58980, AT5G58990, AT5G59060, AT5G59070, AT5G59140, AT5G59770, AT5G59850, AT5G59940, AT5G59960, AT5G60260, AT5G60460, AT5G60548, AT5G60700, AT5G60820, AT5G60840,
AT5G61180, AT5G61412, AT5G61490, AT5G61495, AT5G61630, AT5G61865, AT5G62065, AT5G62080, AT5G62200, AT5G62370, AT5G62650, AT5G62900, AT5G62930, AT5G63080, AT5G63085, AT5G63380, AT5G63480, AT5G63620, AT5G63690, AT5G64090, AT5G64170, AT5G64180, AT5G64320, AT5G64540, AT5G64541,
AT5G64640, AT5G64710, AT5G64730, AT5G65100, AT5G65120, AT5G65180, AT5G65340, AT5G65360, AT5G65400, AT5G65440, AT5G65445, AT5G65560, AT5G65570, AT5G65615, AT5G65660, AT5G66080, AT5G66090, AT5G66240, AT5G66260, AT5G66420, AT5G66440, AT5G66558, AT5G66562, AT5G66564, AT5G66567,
AT5G66840, AT5G66860, AT5G67010, AT5G67020, AT5G67090, AT5G67170, AT5G67220, AT5G67290, AT5G67411, AT5G67430, AT5MAT, AtCaN2, AtCDC48C, ATCHX8, ATE1, ATERDJ3A, ATH9, ATL43, ATL63, ATNTH1, ATPC2, ATPUP13, ATRER1C1, ATRPAC42, ATS2,
AtS40-3, ATSMC2, ATSTE14B, ATSUV3, ATVPS33, ATXR2, ATZW10, AUG7, AVA-P2, AVA-P4, B73, BARD1, BBX14, BBX16, BBX21, BCDH BETA1, BET10, BETA-OHASE 1, BETA-UP, BGAL14, BGLU19, BGLU46, BHLH92, BIM2, BIO2,
BIOF, BLOS1, BON2, BON3, BPS2, BRCA2(IV), BSK1, BSK10, BSK11, BSK9, BT1, BXL1, bZIP16, BZIP25, c-NAD-MDH1, CAK1AT, CAK4, CalS7, CAM3, Cand6, Cand7, CAP1, CAT5, CAT6, CAX2,
CBL3, CBSX4, CCC1, CCD7, CCR1, CCS, CDC48C, CDKC2, CDPK2, CFM2, CGL1, CHI, CHR1, CHR40, CHR42, CIB22, CIL, CINV1, CIPK18, CIPK7, CKA1, CKA2, CKA3, CKB1, CKX3,
CKX7, CLC-E, CLE14, CLE40, CLH1, CLL1, CLPB3, CLPP6, CLUB, CLV1, CML23, CMT2, CNGC18, CNX3, CNX5, COAD, COL3, COL5, COS1, COX17, CPD, cpHsc70-1, CPK16, CPK21, CPK5,
CPNIFS, cPT1, cPT4, CRCK2, CRD1, CRK24, CRR4, CRR6, CRY3, CSD2, CSLB01, CSLD2, CSP3, CSP41A, CSR1, CTF18, CUC1, CUE1, CXIP1, CXIP4, CYP38, CYP707A4, CYP709B2, CYP71A19, CYP71B21,
CYP71B9, CYP76C1, CYP79F2, CYP83B1, CYP89A2, CYP97B3, CYP98A3, CYSB, DAA1, DAR4, DAU2, DBP1, DBR1, DDB2, DEAR2, DEG14, DEG15, DEG6, DEL1, DER2.1, DFO, DGD1, DGR2, DHAR3, DHNAT2,
DHS1, DI21, DIN11, DL1D, DOF4.7, DOG1, DREB2B, DRM2, DRNL, DRS1, DRT102, DRT112, DTX35, DYW1, E1 ALPHA, E2F3, EC1.5, ECT11, EDA10, EDA16, EDA4, EDA9, EIF2, EIF3B-2, EIF4B1,
EIL3, EIP9, ELC, ELF6, ELF7, ELF9, ELO3, EMB1303, emb1473, emb1796, EMB1873, EMB1923, EMB2219, EMB2369, EMB2421, EMB2654, EMB2730, emb2734, emb2737, EMB2752, EMB2771, EMB2788, EMB2795, EMB3126, EMB3143,
ENGase85B, ENO1, ENODL15, ENODL16, ENODL17, ENODL18, ENODL19, ENODL2, ENODL7, EPC1, EPS1, ERF10, ERF11, ERF3, ERF71, ERF9, ERL1, ERL2, ERS1, ESE1, ESP, ETFBETA, EXL2, EXO70B2, EXO70D1,
EXO70G2, EXO70H4, EXO84B, EXP3, EXPA13, EXPA9, EYE, F2KP, FAD5, FADA, FAS2, FBA4, FBH2, FBS4, FD1, FDM1, FEI1, Fes1C, FEZ, FH4, FHA2, FHIT, FHY1, FIP1, FIP2,
FKBP15-2, FLA13, FLA17, FLU, FOLT1, FRA1, FRI, FRL2, FRO3, FRS2, FRS6, FTRA1, FtsHi1, FZR3, GA3OX4, GAD2, GAMMA-TIP, GAPCP-2, GATA3, GATL2, GAUT3, GCH, GCL2, GCN2, GDI,
GDPD5, GEA6, GEK1, GEM, GG1, GGPS4, GGPS6, GH3.1, GH9B1, GH9B18, GH9B5, GH9B6, GIF3, GILP, GIP1, GLCAK, GlcNAc1pUT1, GLDP2, GLIP6, GLT1, GLX1, GLY1, GLYI4, GMII, GPAT6,
GPAT7, GPP1, GRF6, GRF8, GRIK2, GRX4, GRX480, GS1, GSK1, GSL1, GSTF10, GSTF8, GSTU12, GSTU13, GTE8, GTR2, GUN4, HA2, HA5, HAG1, HAP6, HB-1, HB-7, HB20, HB26,
HBP5, HBT, HCEF1, HD1, HDA15, HDR, HDT4, HEB1, HEMC, HEN2, HGPT, HHP3, HIT1, HIT3, HK5, HKL1, HKL3, HLS1, HMA5, HMGB4, HOS15, HP6, HPL1, HRD, HRS1,
HSA32, HSF1, HSFA1E, HSFB4, HSI2, HSP1, HTR11, HVA22K, HXK2, HXK3, HY5, IAA20, IAA7, IAGLU, IAR4, ICK1, ICK3, ICK5, ICK6, IKU2, ILP1, IM, IMD1, IMD2, IMD3,
IMPL1, IMS1, INDH, IPK2a, IPP2, IQD24, IQD27, IQD5, IRX14-L, ISPF, J20, JMJ14, KAT3, KDTA, KEA1, KEA2, KLCR1, KOB1, KRP2, KRP6, KT5, KUF1, LACS6, LARP6a, LARP6c,
LAX3, LBD11, LBD22, LBD4, LCBK2, LCD, LCR55, LCV3, LEJ2, LEW3, LFR, LFY, LHCB4.2, LHCB6, LHT7, LINC2, LOH1, LON3, LPA1, LPA3, LPPbeta, LRX3, LSF1, LSM1B, LSP1,
LST8-1, LSU1, LSU3, LTI30, LTP, LUL3, LUL4, MAA3, MAC5A, MAK10, MAML-4, MAP1B, MAP1D, MAP2A, MAP65-5, MAP70-2, MAPKKK15, MAPKKK17, MAPKKK18, MAPKKK7, MAPR4, MBD11, MBD4, MBD8, MBF1A,
MBF1C, MC1, MCM5, MCM8, MDAR1, MDAR6, MED22B, MED6, MEE12, MEE31, MEE32, MEE48, MEF19, MEF8, MEI1, MENG, MGP3, MGT4, MGT5, MIF3, MIR161, MIR162a, MIR166c, MIR172b, MIR447a,
MIR777, MIR845a, MIR848, MIR864, MIRO2, MKK5, MKK7, MKP2, MLO13, mMDH1, MORF1, MORF6, MOS6, MRB1, MRH2, MRL1, MRPL11, MS5, MSH1, MSH4, MSH7, MSL6, mtACP3, mtLPD1, MTM2,
MTO2, MTP11, MTR4, MUR3, MVD1, MYB119, MYB12, MYB120, MYB25, MYB5, MYB64, MYBC1, MYC3, NAC004, NAC015, NAC032, NAC050, NAC070, NAC077, NAC086, NAC089, NACA3, NAF1, NAGS2, NAM,
NAP12, NAP7, NBP35, NCED3, NCED4, NDL1, NDP1, NDPK2, NEF1, NEK3, NET3A, NET3C, NF-YA6, NF-YB11, NF-YB12, NF-YC1, NF-YC13, NF-YC4, NF-YC7, NFD6, NFU2, NHL25, NHL3, NHL8, NHX5,
NHX6, NIA1, NIC2, NIG, NOF1, NOXY2, NOXY38, NPC1, NPX1, NQR, NRAMP1, NRAMP3, NRPA1, NRPA2, NRPB7, NRPD2B, NRT1.1, NS1, NSL1, NTMC2T5.1, NTRA, NTRB, NTRC, NTT, NUDT2,
NUDT21, NUDT22, NUDT7, NUDX25, NUP1, OEP6, OFP12, OGG1, OHP, OLEO1, OLEO4, OMR1, ORC6, ORG1, ORP1A, ORS1, OS9, OSM34, OTC, OTP43, OTP85, OVA5, OVA6, OVA9, OWL1,
p24delta5, P5CS1, PAB1, PAB2, PAB6, PAB7, PAC, PAD1, PAD2, PAD3, PAKRP1, PAL2, PAM68, PAP23, PAP9, PAPS3, PBD2, PCFS4, PCK2, PCN, PCR1, PDC3, PDCB5, pde191, PDE312,
PDE320, PDE327, PDE331, PDIL5-1, PDLP7, PDS1, PDV1, PDX2, PEP, PERK1, PERK14, PERK3, PEX13, PEX19-2, PEX5, PFC1, PFD3, PFK2, PFK5, PFK6, PFN2, PGL34, PGM, PGP1, PGSIP6,
PHB3, PHB4, PHOS32, PHOT2, Phox4, PHR1, PHT3;1, PHT3;3, PI-4KBETA2, PIF3, PIFI, PIN1, PIN6, PIP1;5, PIPK10, PIPK11, PIRL2, PK1, PK3, PLA-I{beta]2, PLDBETA1, PLDP2, PLIM2c, PLL1, PLL3,
PLP3b, PLS, PME2, PME3, PME38, PMSR1, PMSR3, PMSR4, PNC1, PnsB1, PP2-A1, PP2-A15, PP2-B1, PP2-B10, PP2-B11, PP2A-2, PP2CG1, PPa6, PQL3, PRA1.B1, PRA1.E, PRA1.F1, PRA1.F4, PRA1.H, PREP1,
PREP2, PRF1, PRF3, PRF5, PRMT10, PRMT3, PRMT6, PRORP2, PRP39, PRR7, PRS3, PSAD-1, PSAD-2, PSAE-2, PSAH-1, PSAH2, PSAO, PSAT, PSAT1, PSB27, PSBO2, PSBP-2, PSBR, PSD1, PSKR2,
PTAC13, PTAC3, PTB1, PTP1, PTR1, PUB9, PUM13, PUM20, PUM4, PUP10, PWP2, PYL13, PYL7, PYRB, QC, QQT1, QRT1, QUA1, RAB18, RAB1C, RABA1c, RABA1g, RABA2b, RABA2D, RABA4B,
RABE1e, RABH1c, RAD23A, RAD23B, RAD23C, RAD51C, RAD52-2, RAD54, RALF23, RALFL22, RALFL25, RAP2.11, RAP2.9, RAPTOR1, RARE1, RBL1, RBL10, RBL14, RBP45A, RBP47A, RBR1, RDH2, RDM1, RDUF2, RECA1,
RECQL2, RFNR1, RH36, RHA3A, RHB1A, RIBA2, RIC3, RIC7, RIE1, RIN1, RLK902, RLP16, RLP34, RLP45, ROPGEF12, ROS3, RPA2, RPE, RPL23AA, RPS2, RPSAb, RPT4A, RPT6A, RRP41, RS2Z32,
RS31a, RSR4, RSW10, RUG3, RUS1, SAMBA, SAR1, SARA1A, SBP1, SCC3, SCL5, SCL8, SCO1, SCO2, scpl40, SD3, SDH1-2, SDH2-1, SDH2-2, SDH4, SDH8, SDN2, SDP6, SEC15B, SECE1,
SEF, SELT, SFC, SGR9, SHA, SHH2, SHW1, SIB1, SIGF, SIP2, SIR, SIRANBP, SIRB, SK13, SK20, SK21, SKdZeta, SKIP4, SKIP6, SKOR, SKS1, SKS2, sks5, SLG1, SLO1,
SLOMO, SLP1, SLP2, SMP2, SMT1, SNF7.1, SNRK2.1, SNRK2.4, SOS5, SOUL-1, SOX, SP1L4, SPDS2, SPL12, SPL2, SPPL5, SQE2, SQE3, SR34b, SRC2, SRO2, SRS2, SSP4, STE1, STL2P,
STN8, STP11, STRS1, STT3A, STY8, SUC1, SUC5, SULA, SULTR3;1, SUS2, SUVH3, SUVR4, SWI3B, SYN1, SYNC1, SYNC3, TAF11b, TAF12, TAF15b, TAF4B, TAFII21, TAPX, TAR1, TAS1C, TAT3,
TBL11, TBL32, TBL37, TBL45, TCH3, TCTP, TEL2, TERT, TET12, TET13, TEX1, TGA1, TGA4, TH1, THM1, Tic20-I, Tic20-II, TIC21, TIC55-II, TIF3B1, TIF3H1, TIL1, TIM, TIM17-1, TIM23-1,
TIM23-2, TIM44-1, TIM9, TIP2, TIP3;1, TLP11, TLP2, TLP7, TMM, TMN1, TMN7, TOC159, TOM20-2, TOM22-V, TOM3, TOM40, TOPII, TPPG, TPS11, TRM10, TRM25, TRN1, TRO, TRX z, TRX-M4,
TRXF1, TT4, TT5, TT8, TTG1, TUA6, TUF, U11/U12-31K, U6-26, UBA1A, UBC20, UBC32, UBC37, UBC9, UBP17, UBP2, UBP7, UBQ10, UCC2, UCC3, UCP3, UDG4, UGE2, UGT71C5, UGT78D2,
UGT78D3, UGT85A5, UGT85A7, UMAMIT1, UMAMIT43-psi, UMAMIT9, UNE18, UPL1, UTR1, VAMP714, VAT1, VDAC4, VFB1, VFB3, VIP4, VPS35C, VPS45, WEE1, WIN1, WOX1, WOX14, WRKY24, WRKY26, WRKY27, WRKY35,
WRKY38, WRKY58, WTF1, WUS, XCT, XDH2, XIA, XIC, XID, XIF, XND1, XRN2, XT1, XTH12, XTH13, XTH24, XTH8, XW6, XXT3, XXT4, XXT5, Y14, YCF37, YLMG2, YLS8,
ZAT7, ZEU1, ZFP5, ZFP8, ZIP3
